Sylvicapra grimmia: curated Gene Ontology annotations
Source: UniProt-GOA
Evidence codes: ISS sequence or structural similarity

extracellular region (cellular component, GO:0005576)
- MSTN (Growth/differentiation factor 8): located in, ISS

mitochondrial inner membrane (cellular component, GO:0005743)
- MT-CYB (Cytochrome b): located in, ISS

myoblast migration involved in skeletal muscle regeneration (biological process, GO:0014839)
- MSTN: involved in, ISS

positive regulation of lamellipodium assembly (biological process, GO:0010592)
- MSTN: involved in, ISS

positive regulation of macrophage chemotaxis (biological process, GO:0010759)
- MSTN: involved in, ISS

identical protein binding (molecular function, GO:0042802)
- MSTN: enables, ISS
